microRNA set: GO0005384 manganese ion transmembrane transporter activity
Species: Mus musculus
Database: miEAA, miRWalk GO mature

microRNAs (2):
mmu-miR-15a-5p mmu-miR-425-5p
